Organism: Mus musculus
Source: Enrichr library MGI Mammalian Phenotype 2017
Set type: genes associated with a phenotype

Genes (58):
Nfil3, S1pr1, Flt3, Edc4, Tmem127, Ifne, Ets1, Il15, Zeb1, Glb1l2, Cxcr4, Prkdc, Nfkb1, Lonrf3, Trappc9, Irf1, Cx3cr1, Gmds, Sgms1, Slc38a10, Eomes, Zbtb1, Lep, Dkk3, Elf4,
Ifnar1, Txnip, Pycard, Stat5a, Cnot4, Tbx21, Tox, Apc, Atf2, Lta, Parvb, Tcf3, S1pr5, Kmt2e, Rorc, Was, Ifnar2, Stat5b, Cyba, Tusc2, Ccr5, Ebi3, Id2, Jak3, Duoxa2,
Trdmt1, Ddx52, Flt3l, Atp13a5, Npc2, Nipal3, Il15ra, Vps13a

Gene list: MP:0008045 decreased NK cell number
